# olfactory receptor activity

Organism: Homo sapiens
Source: Harmonizome dataset GO Molecular Function Annotations 2015
Set type: molecular function

Combining with an odorant and transmitting the signal from one side of the membrane to the other to initiate a change in cell activity in response to detection of smell. (Gene Ontology, GO_0004984)

Genes (364):
OR3A1, OR5AK2, OR12D2, OR4A15, OR10Z1, OR51B2, OR51B5, OR4K17, OR51B4, OR7D4, OR52N4, OR8A1, OR52K2, OR51E2, OR1S2, OR14I1, OR2T2, OR52W1, OR7A17, OR1F1, OR5D14, OR8G5, OR5I1, OR4C13, OR52E8,
OR52N5, OR2H2, OR7D2, OR4D6, OR2T8, OR4D5, OR51Q1, OR8J3, OR12D3, OR10G7, OR10P1, OR1L4, OR5J2, OR2AP1, OR6C1, OR2T5, OR10J3, OR51E1, OR6C2, OR5K4, OR1I1, OR6M1, OR10H5, OR4C12, OR5M10,
OR4N5, OR56B4, OR5P2, OR10G4, OR13C2, OR1E1, OR8D1, OR2AK2, OR51S1, OR2AG2, OR6Y1, OR4M2, OR4D1, OR6C70, OR2G2, OR4C15, OR6V1, OR5L1, OR5T1, OR51A7, OR2V1, OR52A1, OR2Y1, OR8S1, OR10R2,
OR3A3, OR2J2, OR2J3, OR4P4, OR11A1, OR11L1, OR52N2, OR52B4, OR2C1, OR5L2, OR8K5, OR52J3, OR2L2, OR4A5, OR5H14, OR10G9, OR52B6, OR5F1, OR52E2, OR7C1, OR8H2, OR10C1, OR5D16, OR4K5, OR51G2,
OR1E2, OR2K2, OR10V1, OR2C3, OR7A10, OR6C74, OR2V2, OR9A4, OR11H12, OR8B4, OR1L8, OR6C68, OR2AG1, OR5T2, OR11G2, OR2G3, OR4K2, OR8D4, OR5AN1, OR2T1, OR6X1, OR7G3, OR4K14, OR56A4, OR8B8,
OR2B6, OR1N2, OR4D11, OR52M1, OR2T12, OR1B1, OR52E6, OR13J1, OR13F1, OR5AU1, OR10X1, OR2W1, OR2T35, OR5K3, OR4S1, OR2A2, OR2A4, OR1J4, OR56A5, OR52I1, OR11H4, OR2L8, OR10AG1, OR6K6, OR7A5,
OR13G1, OR2M3, OR5H2, OR2T29, OR5H6, OR10A7, OR2B2, OR2A25, OR4A16, OR2M7, OR13C5, OR14C36, OR2A12, OR2M5, OR8K3, OR8U1, OR6A2, OR5M11, OR5D18, OR2AE1, OR8H1, OR10T2, OR5K1, OR4K1, OR5A1,
OR2T11, OR4S2, OR10J5, OR4C3, OR9G4, OR51F2, OR2L3, OR5M1, OR56A1, OR1A1, OR4C6, OR6C76, OR2T4, OR6P1, OR10K1, OR6C6, OR8G1, OR4X2, OR5H1, OR5C1, OR5T3, OR9K2, OR2W5, OR5AR1, OR6C4,
OR5AP2, OR10A5, OR2D2, OR6N1, OR8U3, OR1L3, OR2Z1, OR52I2, OR2T34, OR51G1, OR8U9, OR4N2, OR2B3, OR1G1, OR10S1, OR10H2, OR5B2, OR6B3, OR8I2, OR52N1, OR5P3, OR52B2, OR13C9, OR2M2, OR10G8,
OR2T3, OR2W3, OR6B2, OR51M1, OR2A14, OR1J2, OR52L1, OR2AT4, OR8B3, OR5B3, OR13C4, OR2F2, OR13D1, OR2T27, OR1Q1, OR10W1, OR7C2, OR4F6, OR4F15, OR2G6, OR56A3, OR1L1, OR13C3, OR4F17, OR6C75,
OR5M8, OR4B1, OR52E4, OR4C11, OR2M4, OR7G1, OR2F1, OR6C65, OR8K1, OR4K13, OR2T6, OR1M1, OR4D2, OR8D2, OR1K1, OR5H15, OR9I1, OR1C1, OR52D1, OR6C3, OR52H1, OR6B1, OR7G2, OR5V1, OR52K1,
OR6S1, OR4X1, OR5W2, OR5M9, OR8B2, OR6F1, OR2D3, OR52R1, OR10J1, OR13H1, OR6K2, OR1J1, OR51A4, OR3A2, OR56B1, OR51V1, OR9G1, OR4C16, OR5B17, OR1N1, OR1D2, OR8B12, OR6K3, OR5A2, OR4M1,
OR7E24, OR4D10, OR6N2, OR10A4, OR4F21, OR10A6, OR13C8, OR10G3, OR1L6, OR11H1, OR5M3, OR9Q1, OR51A2, OR6T1, OR2A5, OR4D9, OR6Q1, OR51B6, OR10K2, OR51I1, OR9A2, OR4C46, OR8J1, OR52A5, OR10AD1,
OR2H1, OR5B21, OR51L1, OR2L13, OR1A2, OR2T10, OR51D1, OR5B12, OR4A47, OR11H6, OR4F5, OR2T33, OR4F4, OR10H1, OR11H2, OR2S2, OR9Q2, OR10H4, OR2B11, OR10A2, OR4Q3, OR51T1, OR5K2, OR14A16, OR14J1,
OR10A3, OR5D13, OR13A1, OR1D5, OR5AC2, OR2L5, OR1S1, OR8H3, OR4L1, OR5AS1, OR10H3, OR10Q1, OR51I2, OR4K15

Link: http://amigo.geneontology.org/amigo/term/GO:0004984
